# OSR2 (odd-skipped related transciption factor 2)

Organism: Homo sapiens
Source: ChEA3 tissue library, colon
Content: genes co-expressed with the factor in samples of this tissue

Co-expressed genes (300):
FOXO6 C19orf44 HOXB4 ZNF728 SYCE2 TEX101 MC5R CNOT6LP1 SEPHS1P6 RP5-892F13.2 RP11-130L8.3 THUMPD3P1 RP11-566K19.5 CTD-2554C21.1 OR6R2P NPAS4 EMC3-AS1 BANF1P3 LVRN FCRLB H3-7 SOX15 PCDHB10 BLZF2P SNX25P1
RPL6P27 SHMT1P1 EEF1A1P31 AC078899.1 SFRP2 FOXD3 RPL21 RP11-270C12.3 GDF10 CTD-2158P22.1 ADAMTS8 KCNAB1 BLTP3A TRO PRELP KCND1 DIP2C SUMO4 RPL23A RANBP1 RP11-51L5.7 RP11-231C18.3 ANKRD33B NF1P9 KLHL26
NOP58 MAP3K6 SYNGR3 CSDC2 RPS7P11 KCNA2 VEGFD RNASE10 GPX1P2 TUBE1 RPS10P3 SNHG33 C8orf58 RP1-313L4.4 CTC-359D24.3 RP11-446E9.1 TRPC1 SSR4P1 CAND2 RPS7P1 SLC2A3P4 TAF6L FAM27E3 GTF2IRD2P1 LIFR
AL049829.1 NPM1P29 AC002310.11 SETP5 SHC3 SRL NOP56 JAM2 GADD45B GNAQP1 TENT5B RBMX CEBPD RSL24D1P1 RPL21P122 CTXN1 CHRDL1 MDGA1 RP11-174O3.3 CBX6 PEAK3 SEMA6C CDC5L THAP8 GNL1
CILP HSPB7 SLIT3 SETDB1 NTN1 TPM3P3 RP11-701H24.9 SIX5 FAM120A2P ZNF699 SHISA4 FAM107A KLF9 BRD2 DNLZ ZNF579 RP11-61N20.3 DDX54 MAP3K14 BRD7P4 DKC1 CCDC85B STON1-GTF2A1L TMEM200B KLF15
COL8A2 EEF1A1P6 MAF1 ADAM33 NR1D1 PCDHGB5 LZTS2 LURAP1 TMEM86A RRAD SUGT1P1 MPG RPL17 DEPP1 CLDN5 CSKMT CTD-2272G21.3 GOLGA8J LIPT2 OLFM2 RSPO3 PROCA1 MGP SPINDOC KCTD7
IER5 TMEM100 NPM1P14 PHF13 PTGIS HSPA12A ELP1 CDS2 TSSK3 LRRC42 H2AZ1 LINC02693 NUDT17 UBAP2 SMPX CA11 SESTD1 TENT4A NACC2 CRTAP CDON CDKN2C C11orf96 MPP2 EGR1
SOX13 MAP3K12 FBLN5 TCEANC DOK6 APOD RP11-102D18.1 MTND4LP19 COPRS RP11-15J10.1 TNXB RP11-167H9.1 ING1 CAMSAP2 AC016909.2 OR7G15P COPZ2 ARVCF TMEM245 LTBP4 SOX12 RHOB QRICH2 SSC5D OLFML2A
LAMA5 LONRF2 CROCCP3 BRAT1 FSD2 THBD RP11-492D6.3 RP11-340I6.11 GASK1A EBF4 RP11-19P22.2 PKD1P1 GPX3 HEXIM1 CH507-254M2.5 PACSIN3 TCAM1P MAGED4 P2RY11 LTBP3 BAG3 RP11-154D9.1 ARHGEF17 TXNL4A CCDC102A
MICE IER5L NPR1 NFIL3 LLNLF-136C3.1 RTL5 RP11-471J7.1 CRY2 ZNF75A RP11-408E5.6 RP1-56K13.6 DDX24 RP11-432M8.20 RPL13 RPL39P31 SHANK3 KLF11 NKX3-2 KRTAP23-1 MTCYBP9 RP11-24P24.1 RP3-357I16.1 RP4-668E10.2 CST2P1 RP11-338I24.1
RPS29P24 IGLVVII-41-1 ABL1 CUX2 EIF4A3 MEF2AP1 AC138969.4 CYBRD1 USP31 AGAP1 CDR2L VXN RPS28P1 PRKCE OAT MAF GOT2P5 HLCS MTND4LP2 ADCY3 FASTKD4 ZNF274 MAPK4 SIN3B ZBTB44
WI2-88277B6.1 JUN HDAC4 OSBPL9P5 RP5-891H21.1 JUNB PER1 RP1-37N7.6 AC011431.1 DLG2 PRDM6 RP11-420H19.2 MAP3K10 AC017019.1 CITED2 EIF4A1 RP11-285A15.1 REXO2 FGFR1 ADM GNL3 ADH1B FHL5 RP11-473P24.2 FSTL3
